# calcium ion binding

Organism: Candida dubliniensis CD36
Source: Gene Ontology annotations
Aspect: molecular function
Evidence codes: IEA electronic annotation

Binding to a calcium ion (Ca2+).

Genes annotated directly: enables, IEA (12):
- AXL2 (Axl2p)
- CD36_08190 (frequenin)
- CD36_18550 (alpha-1,2-mannosidase MNL1)
- CD36_21300 (uncharacterized protein)
- CD36_22490 (phosphatidylinositol-3-/phosphoinositide 5-phosphatase)
- CD36_29310 (centrin)
- CD36_43770 (calnexin)
- END3 (End3p)
- MLC1 (Mlc1p)
- MNS1 (mannosyl-oligosaccharide 1,2-alpha-mannosidase)
- NTH1 (alpha,alpha-trehalase NTH1)
- PAN1 (Pan1p)

Identifier: GO:0005509
Parent terms: is a metal ion binding
